Organism: Homo sapiens
Source: TISSUES (Jensen lab), knowledge channel; confidence from 1 to 5
Aspect: BrendaTissueOBO

Genes annotated directly: confidence 4, UniProtKB-RC (283):
A1BG A2M ACAN ACE ADAMDEC1 ADAMTS13 ADAMTSL4 ADGRF5 ADGRG6 ADGRL4 AFM AGT AHSG ALCAM AMBP ANGPTL3 ANGPTL6 ANPEP AOC3 APCS APMAP APOA2 APOB APOC2 APOC4
APOD APOF APOH APOL1 APP ASAH1 ASGR2 ATP13A1 ATRN AZGP1 B2M B3GNT2 BCAM BCHE BST1 BTD C1QA C1R C1RL C1S C2CD3 C3 C4A C4BPA C4BPB
C5 C6 C7 C8A C8B C9 CA11 CACNA2D1 CD109 CD14 CD163 CD34 CD44 CDH13 CDH5 CDH6 CDHR5 CEACAM1 CETP CFAP95 CFB CFH CFHR1 CFI CFP
CHL1 CHST7 CLEC12A CLEC3B CLU CNDP1 CNTN1 CNTN2 CNTN3 CNTN4 COL6A3 CP CPB2 CPN2 CPNE9 CPQ CSF1R CSPG4 CTSD CTSL CWC27 DBH DEFB1 DPEP2 DPP4
DSC2 DSG2 ECM1 ENPEP ENTPD5 EPOR ERAP2 F11 F12 F13A1 F13B F2 F5 F8 FAP FAT2 FCGBP FCN2 FCN3 FETUB FGA FGB FGFR1 FGG FGL2
FLT4 FN1 FREM2 FSTL1 GAA GOLM1 GPLD1 GUSB GXYLT1 H3BML4_HUMAN HABP2 HEG1 HGFAC HP HPX HRG HSPG2 HYOU1 ICAM1 ICAM2 ICAM3 ICOSLG IGFALS IGFBP3 IGFBP5
IHH IL1RN IL33R IL6ST ITGA1 ITGA2B ITGB1 ITGB2 ITGB3 ITGB4 ITIH1 ITIH2 ITIH3 ITIH4 JAM2 JCHAIN KERA KIT KLKB1 KNG1 L1CAM LAMA2 LAMB1 LAMC1 LAMP1
LAMP2 LCAT LCN2 LDLR LEPR LGALS3BP LIPG LPAR4 LRG1 LRP1 LUM LYVE1 MAN2A1 MARCO MASP1 MBL2 MDGA1 MDK MEGF8 MERTK MFAP4 MINPP1 MMRN1 MMRN2 MPO
MST1 NCAM1 NECTIN1 NEO1 NIPA1 NRCAM NRP1 NTRK2 OLFM1 OPTC ORM1 ORM2 PAMR1 PCYOX1 PGLYRP2 PIGR PLTP PLXDC2 PLXNB1 PLXND1 PON1 PON3 POSTN PRG4 PROC
PROS1 PTGDS PTN PTPRF PTPRG PTPRJ PTPRM PTPRS PTPRZ1 PVR PZP QSOX1 RIPOR2 RNASE4 ROBO4 SAA4 SELENOP SELL SEMA4B SERPINA1 SERPINA10 SERPINA3 SERPINA4 SERPINA5 SERPINA6
SERPINA7 SERPINC1 SERPIND1 SERPINF1 SERPINF2 SERPING1 SHBG SHH SIRPA SIRPB1 SLC3A2 SOD3 SPARCL1 SUSD2 TAS2R14 TASOR TCN1 TF TFPI TFRC TGFB1 THBS1 TIMP1 TNC TNN
TTR UGT2B10 VASN VCAM1 VNN1 VNN2 VTN VWF

Term: bone marrow cell
The soft, fatty, vascular tissue that fills most bone cavities and is the source of red blood cells and many white blood cells.
Identifier: BTO:0004850
Parent terms: part of bone marrow
Child terms with annotated genes: plasma cell (280); megakaryoblast (3)
